# EGR3 human tf ARCHS4 coexpression

Organism: Homo sapiens
Source: Enrichr library ARCHS4 TFs Coexp
Set type: genes whose expression correlates most with the named gene across public RNA-seq samples
Resource: http://amp.pharm.mssm.edu/archs4

Genes (299):
ZNF263 KLF10 RTEL1-TNFRSF6B NPIPA1 TRBV6-3 GIGYF2 JUND RP11-298A10.2 SPPL2C HOMER2P1 SPATA31F2P KPLCE ELOA3P AC130709.1 ZFP36L1 TSSK2 EGR4 NUMBL RP11-457D20.2 RP11-384K6.6 DRICH1 DNAJC18 GOLGA6L10 GTF2IP20 CALR3
AGO2 ZBTB47 CSRNP1 GOLGA6C CD83 DUSP2 RP11-798K23.3 SPATA31F1 RP11-1379J22.7 NRARP ZNF750 MYLK3 TBC1D3G RP11-402G3.5 MAP1LC3BP1 KCNJ6 RP11-613H2.1 SPACA4 SPATA31C1 RARA TBX2 SPATA31D4 CFAP144P1 CCDC9 HSPA1L
EGR2 C10orf62 RP11-24M17.5 SPATC1 ZDHHC19 NLRP3 B4GALNT3 RP11-114H24.2 CBY2 FBRS GOLGA6L7 TBATA TTLL8 SMARCC2 TRIM17 LENG8 IRS2 SRF RP11-848G14.5 RTP5 SMKR1 NSUN4 SPATA31A1 ZNF430 SPDYE10
LCE1B RP11-98J23.1 SLFNL1 BTG2 ZNF513 RP11-124L9.2 MC2R RP11-1023L17.2 RP11-104H15.12 CCDC185 H1-7 PLCG1 NR4A3 TMCO6 NAV3 KIF2B STPG3 BPIFA3 RP11-536C10.3 POU2AF1 CSMD1 SHANK1 EVX2 LTBP3 CHD5
GARIN1A C9orf152 AKAP1 MEIS2 VN1R32P GOLGA6L3P IFFO2 TBC1D28 OTUD1 ZMIZ2 GARIN1B RPS2P44 NR4A2 MAPK8IP3 ZFYVE28 HLA-F RP11-578F21.4 PLXNA3 AC079248.1 RP11-100G15.12 MYH7B REL GOLGA2P6 FAM27E3 C3orf22
AC026150.6 FOSB TXNDC2 SLC6A10P FAM238B PRR30 GOLGA6B AC005077.14 RP11-216M21.1 PPY GARIN3 CD69 GOLGA6D ACTRT2 FCF1P5 SEPTIN7P2 RP11-822E23.6 FAM241A HLA-V PARP15 CLUHP3 RP11-5A19.5 HOMER2P2 LMNTD2 GARIN6
CELSR2 SPEM2 AC009299.4 TSSK6 SPATA31C2 GOLGA6L5P RP11-814E24.1 RP11-974F13.5 UBQLN3 ACTL7B PKNOX2 BAG3 RP11-192H23.4 MEX3B OR7E101P NPIPB5 CHORDC2P TBC1D29P SRRM5 FAM9A NUPR1 GARIN5B ELMO2 SPATA3 CAPN15
IDUA WIPF2 GOLGA6L22 RP11-497H16.5 PCSK4 ACKR5 SZT2 CYP11B1 HOXC4 PPY2P YJEFN3 ELOA2 RP11-566K19.5 FAM187B RAD17P2 EGR1 PHF2 FAM169BP PPIAL4G WFDC5 AC079753.4 ZC3H11D ATXN3 ARL10 RP11-91K8.4
KMT2B GOLGA2P11 RP11-844G16.1 NFKBID RP11-823P9.3 LOXHD1 ANTXRL SERPINA12 C20orf141 CAMTA2 C11orf42 RP11-162O14.1 IGSF9 RP11-404K5.2 NADSYN1 ZSWIM9 TMEM191C KDM6B TMEM191A ADAP1 HIPK1 RP11-162O14.2 TTC7B SPEM1 NSD2
ZFP28 FBRSL1 ATF3 TSSK1B OR2H1 ATP11C GRIN2A GOLGA2P9 PRM3 PDE4D KCNK6 ZFC3H1 GUSBP6 NPIPB4 TNRC18 ESRP2 LPIN1 TMEM191B HOXC8 RP11-91P24.1 DLGAP3 KRT2 SHISA9 FNDC8 KMT2D
PAICSP5 IQCF4P ADGRF2P TNP2 CTB-134H23.2 TSKS ZNF585B DYRK1A GOLGA6L6 RP11-546M4.1 GOLGA6L17P RP13-254B10.1 AL121578.7 SPATA31E1 NCOR2 H1-9P TEX44 NPIPB3 TNP1 CCDC188 TMCO5B RP11-244K5.6 SPATA31D5P TRBV6-2 HOXC6
HPCA GRHL2 BICDL2 RNF151 REPS2 CCDC196 NFKBIZ BTBD19 RP11-483E23.2 NDP GOLGA6L2 GARIN4 SACK1C DNAJB8 MROH5 ZMYND15 SLC22A5 RP11-274B21.2 GOLGA8F MROH7 RPL35P6 CCDC63 EPPK1 GTF2IP12
